Gene set: Erythroid Progenitors 4 Paul Et Al. 2015
Species: Homo sapiens
Database: Enrichr library MAGNET 2023
Set type: genes differentially expressed in disease samples or models against controls
Resource: https://magnet-winterlab.herokuapp.com/

Genes (33):
ABCB9, BDH1, CACYBP, CASP3, CFDP1, CMPK2, COX7C, DHRS4, DUS1L, EIF1AX, EMG1, ETF1, ETFA, FTSJ3, LPCAT4, MOSPD3, MRPL22, MTHFD1, NAGS, NFS1, POLR1D, PPID, PRND, PSMD2, PSMG1,
RABGEF1, RPS10, SLC25A42, SOX12, SPIRE2, TFRC, TPR, UBLCP1
